Subcutaneous lipoma
Homo sapiens, Human Phenotype Ontology gene annotations

The presence of subcutaneous lipoma.

Identifier: HP:0001031
Parent terms: is a Abnormality of subcutaneous fat tissue; is a Multiple lipomas; is a Neoplasm of the skin

Genes with this phenotype in their diseases (6):
- BMPR1A (bone morphogenetic protein receptor type 1A): Juvenile polyposis of infancy (ORPHA:79076, very rare)
- CDKN1B (cyclin dependent kinase inhibitor 1B): Multiple endocrine neoplasia type 4 (ORPHA:276152, frequent)
- FGFR1 (fibroblast growth factor receptor 1): encephalocraniocutaneous lipomatosis (OMIM:613001)
- PIK3CA (phosphatidylinositol-4,5-bisphosphate 3-kinase catalytic subunit alpha): Cowden syndrome 5 (OMIM:615108)
- MEN1 (menin 1): multiple endocrine neoplasia type 1 (OMIM:131100)
- PTEN (phosphatase and tensin homolog): Cowden syndrome 1 (OMIM:158350); Proteus-like syndrome (ORPHA:2969, very frequent); Juvenile polyposis of infancy (ORPHA:79076, very rare)
